# PANC 04.03

Organism: Homo sapiens
Source: Harmonizome dataset Klijn et al., Nat. Biotechnol., 2015 Cell Line Gene Expression Profiles
Set type: cell line
Association: gene-cell line associations by differential expression of gene across cell lines
Measurement: gene expression by RNA-seq

High expression (553):
DLG1, DLG1-AS1, DOCK5, CDC42BPA, ZNF175, LINC01530, CLOCK, UBA6, PMEPA1, TRIM16, XIAP, AFAP1-AS1, NET1, ANXA3, ELFN2, ALDH1A3, DARS2, HNRNPH2, GPRC5A, SLK, RPL36A-HNRNPH2, DOCK9, ASAP2, PTK6, C1orf116,
RTKN2, ZDHHC9, SKAP2, TJP1, FMR1, ARHGAP12, KIF20B, VTI1A, TGM2, TSPAN1, TBC1D8B, BCL2L1, CLIP4, ZDHHC6, ANXA11, STEAP2, ARL13A, EXOC1, RAP1GDS1, ANO1, HPRT1, MORF4L2-AS1, USP6NL, LMO7, TAF9B,
GASK1B, SPTLC2, TMEM106B, C1GALT1C1, DIAPH2, SEC24B, METTL27, MBOAT2, MSLN, TMOD3, TPX2, EHF, EHBP1, LOC100132215, ODR4, BRCC3, ZNF185, FAM199X, C4orf33, WDR44, INPP4B, TOR1AIP2, TMBIM1, NIT1, AMMECR1,
MKRN2OS, THOC2, MTMR1, AP2B1, SFR1, FAM149B1, SCAMP2, FAT1, EXOC6, KATNBL1P6, EZR, SLC39A1, FUCA1, DHX32, PABIR2, DEDD, HTATSF1, NKRF, SLC39A10, ISG20L2, PARP4, STEAP1, ZDHHC20, LRRFIP1, ARAP2,
ADAM9, ITCH, LCOR, BCL2L15, RSPH3, MPRIP, MIR4263, CIART, POGK, LARP4B, TTC7A, DYNLT1, IQGAP3, CC2D2A, ATXN2, SERINC3, AP1S3, AKAP11, SLC20A2, AQP3, PFKFB2, ZDHHC2, CDC73, ACP6, PDZD8,
SGPL1, SPG11, BLZF1, DTX2, PLEKHA7, UHMK1, NR2F2, LOC100294362, CEP55, CAPS2, JPT1, ENTPD4, PGCKA1, MYOF, STAG2, BMPR2, RBM41, LOC100506499, KIF14, TRPV4, DCUN1D3, TOP1, CUL4B, KCTD9, TTC9,
ATL2, ASH1L, ATP11C, TPM3, RNF213, OTUD4, SLC18A2, HERC3, B3GNT7, SCLT1, NCOR2, UFC1, SH3D19, DEMA1, DCTN6, TCF7L2, INSIG2, ARMCX5, PPP4R1L, SH3YL1, DSN1, ANKRD36BP1, TCF20, SLC2A1, FURIN,
TRMT2B, PDLIM5, MCFD2, INO80, MYO5C, SCARNA22, STK39, AGAP1, PPP2R2A, MIR555, GBA1LP, PLAAT3, GOLPH3L, GTF2E2, ELK3, CMYA5, LOC100506411, RAP2C, HDGF, MICU2, SLC25A43, GBA1, PALB2, LOC100510710, CENPI,
RBMX2, FLII, SULT2B1, STN1, HOOK3, DNAJC5, PALS1, MMGT1, LOC100507412, HOXA3, GPAT3, PAICS, FLJ23867, CMIP, LCA5, CHMP3, MIR3658, SYTL4, UBE2A, DLG5, MUC1, CTSH, TMLHE, LOC100131347, CAMSAP2,
SDCCAG8, SLC24A1, CACUL1, RBMS2, TTI1, MUC20, CTNND1, UBQLN4, TMEM51-AS1, LAMP1, UTP14A, BTBD8, TBCK, PEX19, MCTS1, BMI1, RNF103-CHMP3, UBE2Q1, ANKRD17, NCKAP1, RACGAP1, KRT7, FERMT1, ANXA9, GON4L,
CHP1, SFT2D2, GREB1L, RHOF, UPK2, MAPRE1, UBE2H, ATF6, F11R, SLC45A3, SMARCAL1, DCBLD2, APLP2, BAZ2B, NF1, COMMD3-BMI1, CLCN3, CALM2, SCNN1A, PLCB2, ARL4D, LRBA, SNX27, GALK2, LIN54,
BMP4, ALPK1, TMX2-CTNND1, NEK7, RNPEPL1, PRKAB1, ERCC5, STAM, LOC100131132, SDHC, RAB25, VPS26A, INTS6, PHETA2, UBR1, DIAPH3, TMEM120B, SYTL3, UCK2, CENPE, UBE2T, OCRL, TPR, VWA8, STEEP1,
SAMD12, FLNB-AS1, RAB11FIP1, SLMAP, IDS, TMEM187, PLEKHM1, FMR1-AS1, LAMTOR3, ANLN, MLKL, SH3RF1, IRS1, ASPM, MTX1, GSTO2, TRIOBP, HYAL1, DDX60L, APOL1, MYH16, TRMT1L, RASAL2, ADAM10, PPP1R36,
GSTCD, BDH2, LOC728730, FOSB, TSPAN6, RALB, ARHGAP21, ARFIP1, NT5DC3, RB1, BROX, CARD6, CRYBG2, UCHL3, ENOX2, TMC7, WFDC3, TRIM34, PPP2CB, ZNF75D, PPP2R2D, TM9SF3, GNE, ITGB4, INTS3,
LACTB2, FAM111A, IKZF2, NOP14-AS1, NPEPPS, BRCA2, GCOM1, YWHAB, PLEKHA6, GSTM1, PFKP, RELL1, STK24, KIF5B, SFXN3, DYNC1I2, MYO1E, MOSPD1, SEC14L2, SKA3, PHKB, MYEOV, TSPAN14, NDUFS2, VILL,
RAB22A, KCP, PABIR3, PPP1R3D, DHRS3, AASDH, CAB39, UNC13D, WFS1, DNASE1L1, DNAJC1, C4orf36, EXOC4, SLC2A1-DT, GATA2, ARHGAP11A, NEMF, PDGFB, SLC2A12, ALDH3B1, VSIG10, SLC37A2, C6orf132, METTL25B, PTAFR,
MBNL2, PCDH1, SLC12A6, S100A11, BTBD7, UBC, SCRN3, PRC1-AS1, ZNFX1, PI4K2B, KRT80, ARFGEF2, RAPGEF2, CUEDC1, ARL9, TRIP11, DGKA, PEDS1-UBE2V1, CRABP2, ERI1, ZNF815P, SLC9A6, CHMP4B, KLHL3, TOR1AIP1,
MAPK3, AZIN1, PTPN1, BIK, ALS2CL, HKDC1, RNF141, PPARD, MIR4258, S100A16, NCOA6, GPR153, MAP3K9, ZNF518A, CMTM7, LOC286190, ATF7, HCP5, MIS18BP1, DNAJB14, METTL14, PEDS1, NOL4L, PRG4, DNMBP,
RHBDL2, SLC2A3, SLC35A1, ZDHHC13, SVIL, CIMAP2, KIF11, S100A10, AFG2A, AHNAK2, ACSL4, USP53, PTPRJ, PPL, TNS4, LDHC, IL13RA1, MBNL3, ERMP1, PRECSIT, YY1AP1, LDLRAD1, LMBR1, KIAA0040, FAM3C,
MINDY1, GRAMD1C, PEAR1, REST, NDRG3, RNF2, NSDHL, FAM217B, MIEF2, B2M, CDHR5, HSPA6, LTAP1, KIF13B, RALGPS2, RAD51B, MAPK8, ACO1, UEVLD, SACK1D, HSD17B11, MICU1, EGLN1, EHHADH, LIPH,
PNPLA3, STAU1, RAB10, ATXN7L1, PPA2, RARG, PTPN11, RNF170, CREB3L4, SLC44A4, CCNG2, CHMP2B, PRDM1, KLHL20, RABGAP1L, ARF6, CWF19L2, FRYL, ITGA2, EPHA2, MINDY2, N4BP1, SUDS3, TRAM1, CETN2,
HIBADH, PTPN3, LRRC20, NBEAL1, CDS1, GALNT3, TMCO1, OTUD1, MROH6, SH2D4A, ACBD5, DUSP12, SAMHD1, ABI1, MAP4K3, COL17A1, NDE1, ID1, SLC50A1, DDX60, KIF18A, TPD52L2, B3GNT2, DENND1B, MANSC1,
NUP98, MGME1, CKAP2

Low expression (837):
LOC407835, GCDH, TSNAXIP1, LOC100289230, LOC100131655, GPM6B, KIF9-AS1, PIH1D1, LOC389765, CA5BP1, NME9, ADORA2A, ZNF749, A1BG-AS1, SPATA1, CEL, LOC390806, LOC100129033, PHPT1, GRIN2C, LOC100130219, LOC100505932, RAB6B, TTN, RUNDC3A,
ZNF8, SEMA6A, COL11A2, RPP21, LOC100289098, LOC100335030, BMP8A, NDUFV2, DNAJC25, TRIM52, ZNF544, DDX49, GDF1, ASPRV1, ERCC6L2-AS1, ELOF1, SSC5D, ZNF181, VWCE, IDH1-AS1, HDAC3, TRIM39-RPP21, ERVK3-1, GLIPR2, LRRC73,
FADS1, ZNF322, INTS15, RPSAP9, NDUFAF6, CCDC81, SNORD38B, CXXC1, ZNF599, UCK1, CIMIP2B, ZSCAN16-AS1, FBXO16, COPE, LOC399491, SHBG, ZNF584, LOC100293704, ZGLP1, TMEM205, GNMT, ZNF566, FAM53C, AFG3L2, HMGXB3,
P2RY11, GNL2, ELOVL5, FTH1P3, DAPK2, DXO, SLC30A3, ZNF782, LOC100129924, NEU1, ZNF833P, C4B_2, LOC284009, SRPRB, CD81, TIGD7, CORT, PRAF2, CNBP, EID2, RECK, FNBP1, TIMM50, WAS, PNLDC1,
CATSPER2, SNHG9, PSMG4, APBB3, ZNF346, MAD2L2, QPCTL, SNORD50A, GPANK1, CSNK2B, EMID1, PRR3, MIR4453, GSK3A, WDR46, LOC729162, C6orf120, IPO13, C18ORF21, ZNF75A, ENOSF1, SNORA73A, TMEM203, MPV17L2, ZNF446,
ZNF575, NETO2, DLK2, PPP5D1P, ENDOG, MYNN, ZNF562, TRAM2-AS1, NR4A3, RNF216P1, LIN37, MSL3, ZNF79, MGAT1, DOK3, DPH7, DNLZ, USE1, B4GALNT1, DLL3, TMEM225B, HSPA12B, ISCA1, SEC61B, HNRNPA0,
IQCB1, APRG1, SF3B5, CCDC162P, POU6F1, S1PR5, SNORD58C, MAK, SLFNL1-AS1, U2AF1L4, NDUFB7, RPL35, LRRC47, KRABD3, SSNA1, ZNF417, PSMD8, MRPL41, UQCC5, C4B, MED27, ZFP69B, LOC100128908, LOC100505942, NOSIP,
PKD1L1, AMER1, HNRNPH1, PPAN-P2RY11, CERS1, ACAD11, LOC100272217, LINC01431, TIGD6, FZD3, LOC439994, CLMP, GKAP1, HS6ST1, CBS, MIR637, TBCC, STAG3L3, C1orf122, PTOV1, LSM10, AK8, SLC17A7, ICAM5, ENO1-AS1,
PSMC4, DPY19L3, LILRB3, RPL28, H1-10-AS1, ZNF497, TYMS, POLR2J2, ZNF407-AS1, ADAM11, ZBTB17, MEGF11, YRDC, ABHD17B, SNHG21, ZNF45, MIR4749, LOC100653061, ECSIT, EXO5, ZSCAN22, MIR4641, C3orf49, BSN, MAP2K2,
LOC401127, SLC26A10P, SMIM8, GREB1, STK40, INPP5E, ZNF428, C19orf12, GUSBP2, C4A, SCAMP1-AS1, EIF3G, WTIP, PCBP1-AS1, SNORD58B, ATP6V0B, HSF2, MIR3153, PLCB1, ABT1, ERC1, FEM1A, WDR88, EVL, SNORA71E,
B3GAT3, PPT2-EGFL8, NDUFA8, SNRPB, NUDT16L1, DPY19L2P3, TYMSOS, YJU2B, FERMT2, CHD5, GHRLOS, SNORA13, RING1, MYLK-AS1, MIR4751, SAMD11, GSDME, UQCRFS1, PSRC1, NDUFS8, LOC100128164, ZNF124, LOC283693, ABHD16A, NPIPA2,
ODF2, PIN1, TIMM29, ZNF324, DACT3, SNORD104, HIGD1B, SNORD38A, DBR1, WASH2P, SNORA75, BCL6B, RPL17, SLC25A38, MIR106B, CFAP119, SLC25A34, ZNF668, POP4, ZNF787, IL10RB-DT, RNF7, ZBTB11-AS1, RAB24, CBX3P2,
ZNF844, SRRM5, MED8, SLC66A1, SIAH2, ZNF444, PRKCSH, MRPL42P5, ZNF354A, LOC100130157, TRIM52-AS1, HIC1, P3H1, ZNF461, DPM2, ZNF480, SLC26A6, KLRG1, ZNF580, ZNF610, MRPS26, LINC01023, DDX41, RPSA2, SVBP,
ZNF814, LRRC41, HIGD2A, NRN1L, KTI12, RNF5P1, FADS3, TMOD1, WNT4, SMIM12, CAVIN4, TRPV1, C21orf91-OT1, TSTD2, MPPE1, ZBED11, CTSF, PMPCA, RNF24, DDX31, ZNF271P, ACP4, LOC283887, CLK4, ALKBH7,
MTLN, CTDP1, MTFR1L, QTRT1, POGLUT1, AOC3, ZNF180, SNORD95, DICER1-AS1, PPP1R12C, C1orf52, ZNF302, SMIM11, AGBL3, NCBP2AS2, CLEC4A, DPH2, SPINDOC, PSMG3, PPIEL, ASIC3, ZNF232, BRMS1, SNORD69, TOMM40,
COQ4, AKAP17A, SCARNA16, UIMC1, RASGRP1, SRF, GPS2, NDUFA2, OSCP1, ZNF674-AS1, GPR75, UBE2G2, PRELID3A, ITGAL, ATP6V1B1, ZSCAN25, GNL1, CAMTA1, EGFL8, EIF3K, MIGA2, CKMT2-AS1, NFYC-AS1, BST1, DAXX,
GPN2, DGCR6, YAE1, MVB12B, UCP3, ELMOD3, ATP6V1G2, PRELID1, LOC648987, LYRM4, DOCK4, MRI1, ASB6, NDUFAF5, FBXL12, SLC12A5, UBE2O, SNHG20, MBD1, IFI27L1, ZNF714, RPN1, ARRDC1-AS1, SEC13, B4GALT7,
TMEM222, ZNF875, MZF1, MPLKIP, HSDL2-AS1, FAM219A, THAP8, ATF5, C1QL3, AMIGO3, GARIN1A, RBM22, LOC100507547, TSPAN3, RPL32P3, QSOX2, SERP1, TPRA1, SOX12, ZNF780B, LOC100289561, INKA1, EFNB3, PRKAR2B, MXD3,
RABEPK, SDHAF1, CFAP58, TRAF3IP2-AS1, CDK9, NOL7, ZNF527, REXO4, ZMYND19, LOC100506469, RFLNB, WWC3, RAPGEF1, CAMK1D, BABAM1, LOC100131691, SPOUT1, ITIH4, ZNF689, TNKS2-DT, MIIP, LDHB, SCMH1, ZBTB10, ZNF846,
PPAN, MED26, EPS15L1, RYR1, ZNF24, TXNL4A, IP6K2, GADD45GIP1, OSBPL11, NFKBIL1, CATSPERH, LY6G5B, POLR2J4, LRIG2, FAM222A, FADS2, SNORD50B, BNIP1, KPNA1, SEPTIN7P2, ZNF526, C19orf47, MAP7D3, ATP7B, LOC100507634,
ZNF213-AS1, SIRPB2, THUMPD3-AS1, CSKMT, CERS4, MEA1, CCDC14, CEP19, CORIN, DMWD, MALINC1, NDUFS7, SURF4, EPM2AIP1, AXDND1, NDUFB11, CHST5, NLRP9, RNMT, PDIA5, PDE6G, ZNRD2-DT, SLC26A5, RPL17-C18orf32, COL6A1,
MTERF2, WDR5, RACK1, H2BC8, LOC646471, TFDP2, MRPL34, NIM1K, MRM3, SLC36A4, CILP2, GTF2F1, CRSP8P, PPP2R1A, SNORA57, SNORA21, ATG4D, SNHG19, SLC25A29, CCER2, MRPL50, USP49, ZNF274, ETV2, ZNF525,
CACNA2D2, LAG3, GCGR, PPT2, SNHG3, LMAN2, LOC100288162, ADORA2A-AS1, ECE2, SYP, TTC39C, POLR2J3, UPK3BL1, SPON1, GUSBP4, ATP1B3, WHR1, EXOC3-AS1, MRPS12, NEK10, ZNF684, GLIDR, TRIM41, SRA1, SLC66A2,
RPL12, LOC728613, TRIM28, LOC256880, HINT1, LOC646719, LINC01560, ZNF567, ZNF496, C1orf21, ZNF14, UBE2M, UQCRC1, THOC1, SMIM13, NOP56, LOC644961, C9orf78, SNORD20, ZNF529, PDZD4, SNORD96A, LOC100507462, ATP5F1A, MINPP1,
UBXN11, TESK1, GPLD1, VCF2, ZNF852, SIRT6, SLC71A3P, LOC100506282, COMMD5, TMEM268, TXNL1, SYMPK, SRP19, CNN1, C6orf163, SMAD5, FAM193B, NTMT1, LINC00339, CIAO2B, USP14, PABIR1, LTB4R2, DNHD1, ZNF669,
MBD3, CHKB-DT, RNF187, PPIL1, RBM42, MAPK12, MIR3661, VWA5B2, SLC25A6, ZNF726, GCAT, TMA7, TYW3, MYPOP, TECPR2, LEMD2, VPS16, SNORD52, IRGQ, NPIPB5, GRWD1, LINC00662, NODAL, SNRNP70, ZNF354B,
MRPL4, PEX39, ZXDC, PDCD2, MIB2, MAD2L1BP, MAP3K10, USF2, HARS1, RIOK1, TXLNA, NOXRED1, C19orf73, TMEM167A, KRI1, TTC28, INAFM1, RWDD1, COL5A1, KCTD20, USP20, RGL4, SNORD6, TAF11, H2AC20,
EPCIP-AS1, CHST12, TRIM39, DENND1A, LSM7, ZNF576, PQBP1, FARSA, ARMC8, LEAP2, OGFRL1, TENT5C, MIMS1, ISOC2, INHBE, MIR3934, C19orf44, ZKSCAN8, PHKG2, WDR5B, DYRK3, RELT, CUL9, TBP, PPM1L,
LRRC37A4P, GBA2, MASP2, TRIM26, IL4I1, EBLN3P, TMEM161A, MAPK8IP1, ACTA1, TBC1D20, CILK1, ANKRD23, IER3IP1, RPP14, QRICH2, ANAPC2, SLC25A36, C19orf53, GNG4, RNF8, KSR1, DNAJA1, TBC1D13, TMEM151B, RMP64,
BNIP3, SOD1, ATP8B2, DNAAF8, KLHDC3, ZBTB21, NOC2L, LSMEM1, CRLS1, CLIP3, FXN, PRPF31, TXNDC15, ADAMTS4, RHBDD3, ZCCHC3, CNPY3, AKIRIN1, CORO6, YJEFN3, DDX5, RNF14, TZMP1, NDUFB2-AS1, NHP2,
CABP7, NDOR1, LOC100505991, LOC100130172, DRD4, ZNF343, MYLK, SYT12, BEX3, SNHG15, BRD2, PHKG1, SNORA5A, CIRBP-AS1, AMPD2, AKT2, HCG18, GEMIN7, IDH3B, ELP1, PPM1E, SLC5A6, PGS1, SEC61A1, DTNB,
GATAD2A, EID2B, CD109, SNORD33, ITPR1, HNRNPAB, DGCR6L, MEF2B, TCF7L1, RNF138P1, NSFL1C, SLC8A2, TOE1, SNORD32A, TTC14, PAXX, TOR1B, CELF6, TUBB6, NDUFA11, PRDX4, ST3GAL3, U2AF1, CCDC183-AS1, HARS2,
PMS2P1, CCDC39, RNF216, POMT1, GTF2H4, ZNF587, TMED9, RPF1, CLPP, THAP7-AS1, MST1, EDF1, HSP90AB3P, ZNF304, FAM89B, POLR2I, FSD1L, CCDC124, ZNF318, ATXN7L2, PPP2CA, STOML2, PRMT1, LRWD1, COL6A2,
ASMTL-AS1, SNORD36B, NSUN5P2, MBLAC1, MRPS21, BFSP2, SEH1L, LOC100506990, FBXO10, ZNF136, ZNF777, DLGAP3
